Organism: Homo sapiens
Source: ChEA3 tissue library, cervix
Content: genes co-expressed with the factor in samples of this tissue

Co-expressed genes (300):
PRSS3P2 LCE3A RP13-644M16.4 RP11-74M13.6 VN1R40P IGKV1-35 TRBV11-3 VN1R34P OR1R1 FAM166AP4 USP17L1 RP11-179A10.3 OR10G2 OR2AT1P RP11-368M16.7 PIK3R6 ASRGL1 LINC00674 AC007327.6 AC007237.2 MED28P8 TRAJ54 RP11-502F1.2 ARSLP1 RP11-701H24.9
RP11-1267H10.4 OR7E140P RP11-143N13.4 ADIPOQ RP11-212D3.2 VENTXP7 OR51C1 CHFR AC087499.9 AC171558.1 RHEX DEFA5 AC171558.2 TRAJ37 CLCP1 RP11-132M7.2 CYP4A27P ACYP2 RP11-294C11.1 SAA2 NXF2 OR8B10P CH17-212P11.5 CLCA1 OR5H6
CTD-2302A16.2 CCDC180 LILRP2 PDXDC2P OR5AH1P RP11-351O2.2 FAM25A HMGN2P9 DCP1A VN1R37P CLSTN2 RP11-294C11.11 TPTEP1 RP11-294C11.3 CCND2P1 CTXND1 TRBV11-1 RP4-614O4.11 OR4N3P PPP2R2D ELN DEFA6 SERHL2 DIP2C-AS1 FAM25BP
BRWD1P2 RP11-322N21.2 RP11-294C11.9 AAMDC SPINK7 RP11-697N18.3 SLC71A3P FAM25G RP11-583F24.7 BMS1P3 NDRG2 RP11-241I20.4 MAL RP11-241I20.5 MBL1P UPK1A FMO2 RP11-350E12.6 GBGT1 TRPV5 SEPTIN7P6 SRP54-AS1 CLCA4 KCTD16 SUGT1
IGKJ3 NKD1 RP11-403I13.4 KRASP1 LY6L R3HDM2 GRM5 FXYD2 RP11-218C23.1 CC2D2B GLYATL1P2 RP13-228J13.10 SRD5A2 RPL13 PRICKLE2 TFF3 SEMA6A RP11-1036E20.7 NCAM1 SLC18A2 NFATC3 AC108938.5 GSTM5 CAPN3 NKX6-2
GRIN2A RPS21P4 RP11-741G21.1 CHST4 UBE2Q2P11 RP11-98L12.2 IGKJ4 HMGN2P38 CIDEC CCDC179 OR7E101P FXYD6 RP11-481L19.3 KRT1 RP11-433C9.3 RP11-505K9.4 CLDN34 AL365273.1 TRBV27 FXYD6-FXYD2 UGT2A3 IGKJ1 ANKRD62P1 ACSM5P1 SHISA6
PTP4A1P6 DEFB109B PPP1R2P2 PPP1R2P1 RP11-403I13.9 CTD-2285G11.1 TRGV2 MYCN HMGN2P35 ANTXRLP1 R3HDM2P1 MRPL42P4 RP11-100G15.10 DEFB109A RP11-481L19.2 NDP RP13-210D15.9 RP11-497H16.7 TMEM238L RP11-119J18.1 PRSS2 RP1-131F15.2 RSU1P3 REG3A NUS1P2
UBE2Q2P6 IGKJ2 DLGAP2 RP1-172N19.1 CDR1 RNF186 RP11-672F9.1 ZNF727 OR52H2P OR6F1 GLUD1P6 PAH RP11-113C12.4 MGAM2 FAM3D GLYATL1P1 TRGV1 OR5BT1P PPP1R2B RP11-848G14.2 ABCB1 CADM3 MUC22 FAM90A12 ACR
PNOC AC096579.13 GPR79P OR2A1 H3P4 RP5-937E21.8 RP11-73B2.6 DSG1 AC004381.8 PRSS51 RP4-809F18.1 CYP4F24P RP11-236F9.2 CRNN CDX1 ZFP92 AC130709.1 PGAM2 ZNF705A BMS1P21 AC023908.1 RP11-467J12.4 SIGLEC6 RP13-210D15.4 RP11-15B24.3
HMGN2P27 SCGB2A2 RP11-166N6.3 H3-7 SLC6A21P KRT18P60 SFTA2 TRAV8-3 LDC1P NTF3 OR52V1P ENPP7P3 KCNN3 CYP2G1P XKR7 BMS1P7 CSPG4P5 MBL3P SYT14P1 FAM187B2P IGF2 RP11-84A14.6 RP11-303G3.6 AC005779.2 DEFB109D
RP11-522B15.6 LAMP5 PFN1P10 RP11-340E6.1 AC055876.1 RPL13P6 RP11-885B4.2 RP11-65B7.2 INHCAP KRT2 GPAA1P1 CTD-2547E10.6 AC016582.2 GXYLT1P4 GFOD3P RFLNA AC007875.2 CEACAM20 TRIM26BP AC131097.4 HMGN2P15 RP11-382B18.5 CCDC196 LINC02572 OR5BA1P
PDZRN4 RP11-182J1.14 RP11-586K12.13 RP11-502M1.1 RP11-402G3.5 RP11-434D12.1 ALDH3B2 RTL1 AC090958.5 TDH HSFY2 RP11-474N8.9 RP11-810K23.6 HCG22 ACSM1 RP11-369J21.13 PARP4P3 GCSHP3 RP11-508N22.9 ACSM5 OR2A4 SAA2-SAA4 RP11-574E24.3 AC018735.1 PKHD1L1

Transcription factor: ZNF154 (zinc finger protein 154)
